# malate transmembrane transporter activity

Organism: Arabidopsis thaliana
Source: Gene Ontology annotations
Aspect: molecular function
Evidence codes: IBA biological aspect of ancestor; IDA direct assay; IEA electronic annotation; IMP mutant phenotype

Enables the transfer of malate from one side of a membrane to the other. Malate is a chiral hydroxydicarboxylic acid, hydroxybutanedioic acid. The (+) enantiomer is an important intermediate in metabolism as a component of both the TCA cycle and the glyoxylate cycle.

Genes annotated directly (10):
- ALMT1 (aluminum-activated malate transporter 1): enables, IDA PMID:16740662
- ALMT6 (aluminum activated malate transporter family protein): enables, IDA PMID:21443686
- AT1G68600 (aluminum activated malate transporter family protein): enables, IDA PMID:39238122
- DIC2 (dicarboxylate carrier 2): enables, IBA
- DIC3 (dicarboxylate carrier 3): enables, IBA
- DiT1 (dicarboxylate transporter 1): enables, IDA PMID:12154133; IEA
- DIT2.1 (dicarboxylate transport 2.1): enables, IDA PMID:12154133; IEA
- DiT2.2 (dicarboxylate transporter 2.2): enables, IEA
- TDT (tonoplast dicarboxylate transporter): enables, IDA PMID:12947042; IMP PMID:12947042; IEA
- UCP5 (uncoupling protein 5): enables, IBA

Identifier: GO:0015140
Parent terms: is a C4-dicarboxylate transmembrane transporter activity
